# Fanconi anemia complementation group N

Organism: Xenopus laevis
Source: Alliance of Genome Resources disease annotations
Evidence codes: IEA electronic annotation

A Fanconi anemia that has material basis in compound heterozygous mutation in the PALB2 gene on chromosome 16p12.

Associated genes (2):
- palb2.L (partner and localizer of BRCA2 L homeolog): implicated via orthology, IEA based on PALB2 (Hsa)
- palb2.S (partner and localizer of BRCA2 S homeolog): implicated via orthology, IEA based on PALB2 (Hsa)

Identifier: DOID:0111094
Synonyms: FANCN
Parent terms: is a monogenic disease; is a Fanconi anemia
